BLOC-2 complex
Mus musculus, Gene Ontology annotations

A protein complex required for the biogenesis of specialized organelles of the endosomal-lysosomal system, such as melanosomes and platelet dense granules. The human complex contains the Hps3, Hps5, and Hps6 proteins; the mouse complex contains ru2 and ru.

Identifier: GO:0031084
Parent terms: is a BLOC complex
Aspect: cellular component
Evidence codes: IBA biological aspect of ancestor; IEA electronic annotation; ISO sequence orthology

Genes annotated directly (3):
- Hps3 (HPS3, biogenesis of lysosomal organelles complex 2 subunit 1): part of, IBA; IEA; ISO
- Hps5 (HPS5, biogenesis of lysosomal organelles complex 2 subunit 2): part of, IEA; ISO
- Hps6 (HPS6, biogenesis of lysosomal organelles complex 2 subunit 3): part of, IBA; IEA; ISO
